# antimicrobial humoral response

Organism: Danio rerio
Source: Gene Ontology annotations
Aspect: biological process
Evidence codes: ISS sequence or structural similarity

An immune response against microbes mediated through a body fluid. Examples of this process are seen in the antimicrobial humoral response of Drosophila melanogaster and Mus musculus.

Genes annotated directly (1):
- colec11 (collectin subfamily member 11): involved in, ISS

Further genes annotated to more specific terms (9):
tlr21, hist2h2l, si:ch211-180a12.2, cxcl8a, tfa, meltf, tmsb, wfdc2, tlr9

Identifier: GO:0019730
Parent terms: is a humoral immune response; is a defense response to symbiont
Child terms with annotated genes: antibacterial humoral response (8); antimicrobial humoral immune response mediated by antimicrobial peptide (2)
